# CSNK2A1

Organism: Homo sapiens
Source: miEAA, NPInter mature

microRNAs (80):
- hsa-miR-10b-3p
- hsa-miR-1197
- hsa-miR-1243
- hsa-miR-1252-5p
- hsa-miR-1260a
- hsa-miR-1260b
- hsa-miR-1270
- hsa-miR-1284
- hsa-miR-1286
- hsa-miR-130a-3p
- hsa-miR-130b-3p
- hsa-miR-136-3p
- hsa-miR-140-3p
- hsa-miR-141-3p
- hsa-miR-142-3p
- hsa-miR-16-1-3p
- hsa-miR-183-3p
- hsa-miR-185-3p
- hsa-miR-186-3p
- hsa-miR-188-3p
- hsa-miR-1908-5p
- hsa-miR-194-5p
- hsa-miR-200a-3p
- hsa-miR-205-3p
- hsa-miR-21-3p
- hsa-miR-23a-3p
- hsa-miR-23b-3p
- hsa-miR-23c
- hsa-miR-300
- hsa-miR-3120-3p
- hsa-miR-3126-3p
- hsa-miR-3133
- hsa-miR-3154
- hsa-miR-3161
- hsa-miR-3163
- hsa-miR-323a-3p
- hsa-miR-329-3p
- hsa-miR-362-3p
- hsa-miR-374a-3p
- hsa-miR-374b-3p
- hsa-miR-377-3p
- hsa-miR-381-3p
- hsa-miR-410-3p
- hsa-miR-424-3p
- hsa-miR-4275
- hsa-miR-4458
- hsa-miR-4500
- hsa-miR-466
- hsa-miR-496
- hsa-miR-497-3p
- hsa-miR-520d-3p
- hsa-miR-520g-3p
- hsa-miR-520h
- hsa-miR-524-3p
- hsa-miR-532-3p
- hsa-miR-539-5p
- hsa-miR-548a-5p
- hsa-miR-548b-3p
- hsa-miR-548c-3p
- hsa-miR-548d-3p
- hsa-miR-548h-5p
- hsa-miR-548i
- hsa-miR-548j-5p
- hsa-miR-548k
- hsa-miR-548l
- hsa-miR-548n
- hsa-miR-548w
- hsa-miR-551b-3p
- hsa-miR-552-3p
- hsa-miR-559
- hsa-miR-577
- hsa-miR-603
- hsa-miR-608
- hsa-miR-615-3p
- hsa-miR-620
- hsa-miR-652-3p
- hsa-miR-656-3p
- hsa-miR-663a
- hsa-miR-744-3p
- hsa-miR-98-5p
